Gene set: ALAS2
Species: Homo sapiens
Database: Harmonizome dataset Pathway Commons Protein-Protein Interactions
Description: 5'-aminolevulinate synthase 2. The product of this gene specifies an erythroid-specific mitochondrially located enzyme. The encoded protein catalyzes the first step in the heme biosynthetic pathway. Defects in this gene cause X-linked pyridoxine-responsive sideroblastic anemia. Alternatively spliced transcript variants encoding different isoforms have been identified. [provided by RefSeq, Jul 2008] (NCBI Entrez Gene Database, 212)
Link: http://www.ncbi.nlm.nih.gov/gene/212
Set type: interacting protein
Association: protein-protein associations from low-throughput or high-throughput protein-protein interaction data
Measurement: association by data aggregation

Genes (3):
- SUCLA2 (succinate-CoA ligase ADP-forming subunit beta)
- GRB2 (growth factor receptor bound protein 2)
- RABGGTB (Rab geranylgeranyltransferase subunit beta)
